# Carney complex

Organism: Xenopus laevis
Source: Alliance of Genome Resources disease annotations
Evidence codes: IEA electronic annotation

A syndrome characterized by myxomas, spotty pigmentation of the skin and endocrine overactivity.

Associated genes (3):
- myh8.L (myosin, heavy chain 8, skeletal muscle, perinatal L homeolog): implicated via orthology, IEA based on MYH8 (Hsa)
- prkar1a.L (protein kinase cAMP-dependent type I regulatory subunit alpha L homeolog): implicated via orthology, IEA based on PRKAR1A (Hsa)
- prkar1a.S (protein kinase cAMP-dependent type I regulatory subunit alpha S homeolog): implicated via orthology, IEA based on PRKAR1A (Hsa)

Identifier: DOID:0050471
Synonyms: CAR; Carney complex, type 1; Carney complex, type 2; Carney complex, type I; Carney complex, type II; Carney Myxoma Endocrine Complex
Parent terms: is a autosomal dominant disease; is a syndrome; is a Skin Abnormalities; is a Myxoma; is a Multiple Abnormalities
